Organism: Homo sapiens
Source: ChEA3 tissue library, brain
Content: genes co-expressed with the factor in samples of this tissue

Co-expressed genes (300):
RP11-114M1.3, RP11-373N24.2, DPRXP4, RP11-483E23.4, RP11-16F15.4, PFN1P12, MARK2P17, MTCO2P15, SLC35G6, RP11-147B8.1, RP11-561C5.7, GS1-124K5.10, FRMD7, CFAP95, CTD-2299I21.1, RP11-568J23.7, HNRNPCL3, PFN1P3, OR2A3P, AC132008.1, OR52E6, BTC, P2RY4, RP11-35D5.4, RP11-98H4.4,
KB-1090H4.2, RP11-823P9.3, BCO1, TPMTP3, RP11-459D22.1, KRTAP3-1, UBE2CP4, CDCA4P2, PRSS36, FDPSP7, EDDM3B, HMGN2P10, ZNF676, RP11-295P22.3, MTND5P26, GGTLC2, RP11-44N17.1, RP11-727F15.14, RP11-436H11.1, RP4-738P15.4, OXER1, RP4-800M22.4, SMTNL1, VWDE, FOXA3,
SYT9, MYL12BP1, TIMM9P1, CD79B, RPL26P3, UQCRC2P1, RPL7P61, RSPO1, AC074338.4, RP11-953B20.2, RP11-193F5.4, RP11-39E3.4, TBCAP2, IL27, AC004951.5, TGM4, ACSM6, PKMP5, RFWD3, UBE2C, RP11-1070A24.1, ALG6, STRADBP1, NTF4, DEFB131A,
FAM220CP, VMO1, RP1-317E23.6, VN1R51P, EFNA2, PRPF38AP2, RP11-667M19.9, HNRNPH3P1, RP11-108M9.5, IL23A, LMX1A, ZNF850, HPSE, NPM1, TPI1P3, RP1-172N19.4, RP11-136I13.1, RP11-120I21.3, ADSL, BIRC5, UBE3D, TASP1, NR6A1, PSMB1, BORCS7-ASMT,
PGAM1P7, CASP6, RP11-1074O12.1, KRT18P41, AC092638.2, CDCA5, SWT1, CTD-2224J9.7, RP1-199J3.5, KLHDC7A, CTNNBL1, BANF1, RAX, WDHD1, SNRPC, MYO5C, BCL6B, CLPSL2, AIFM1, NCAPG, OR10A4, RPSAP45, ISG20, DRG2, IMPDH1P10,
RP11-399D15.1, SLN, TAL2, PLK1, HIGD1AP14, AL021546.6, HNRNPF, ELOBP2, NOS2, CPO, RPL18A, METTL15P1, RPLP0, SKIDA1, COX7CP1, EIF3M, RP11-688H10.1, PAMR1, SUMO2P3, RP11-1280N14.3, TSPAN6, WDR54, RP1-290F12.3, MRPS9, ILF2,
RP13-685P2.7, DTD1, RPS2P41, HMGN2, MTND5P17, MELK, CYP39A1, RP11-344E13.1, RP1-49C23.1, AP4B1, NEK2P4, SPDYE22P, GRXCR2, LDAH, RP11-701P16.3, SUMO2, EEF1A1, EXOSC8, RP11-458F8.1, SPDYE20P, FIGN, GSTP1, MCRIP2P1, RPL3P2, OR5H7P,
RP11-307N16.6, EFNA5, ISCUP1, TTLL5, NCAPH2, EIF4EP2, OR5V1, B3GNT8, PARD6B, DMAC2, RPL21, RP1-21P18.1, TMEM39B, RPL23AP22, OR4A50P, SMYD3, AC151960.1, RP5-905H7.4, TUFMP1, RP11-447E20.1, AC010468.3, RP11-552J9.14, AC127391.3, IGHVII-74-1, RP11-665E10.3,
BPY2DP, HSFY4P, OR8H3, GINS2, IGHVIII-5-1, NDUFB4P7, ELOCP5, ART2BP, RP11-762N20.1, RP11-782K4.1, AC013268.4, RP11-790I12.4, USP9YP31, RP11-429G17.2, RP5-1004I9.2, PYY3, RP11-373F14.1, IGHV1OR16-4, RP1-43O17.2, RAB9AP1, RAB9AP3, AC006070.12, RP11-539E17.3, RPL37P21, IGHVII-67-1,
RP11-100N3.2, NR1H5P, AP000358.5, AC007274.5, IGKV2D-36, IGHV1-17, IGKV2-36, PLCE1P1, IGLJ5, MTND3P24, AL049872.1, AC005042.1, AC006499.9, AC008622.1, AC010518.2, AC011380.1, AC012363.1, AC016734.1, AC022210.1, AC026449.1, AC055866.1, AC063956.1, AC063956.2, AC069499.1, AC073130.2,
AC098784.1, AC104581.1, AC105009.1, AL135842.1, AL138751.1, AL158839.1, AL162426.1, AL356135.1, AP001888.1, CH17-184J24.5, CR759815.1, CR847794.1, CT476828.15, CT476828.7, CT476828.8, GU182339.12, GU182339.6, GU182343.5, GU182347.12, GU182352.6, GU182354.3, GU182354.5, GU182358.3, IGHD1-1, IGHD1-14,
IGHD1-20, IGHD1-26, IGHD1-7, IGHD1OR15-1A, IGHD1OR15-1B, IGHD2-15, IGHD2-2, IGHD2-21, IGHD2-8, IGHD3-16, IGHD3-22, IGHD3-3, IGHD3-9, IGHD4-11, IGHD4-17, IGHD4-23, IGHD4-4, IGHD4OR15-4A, IGHD4OR15-4B, IGHD5-12, IGHD5-18, IGHD5-24, IGHD5-5, IGHD5OR15-5A, IGHD5OR15-5B

Transcription factor: DPRX (divergent-paired related homeobox)
